alopecia universalis
Rattus norvegicus, Alliance of Genome Resources disease annotations

An alopecia characterized by the complete loss of hair on the scalp and body.

Identifier: DOID:0050634
Synonyms: alopecia universalis congenita; ALUNC; generalized atrichia
Parent terms: is a autosomal recessive disease; is a alopecia
Evidence codes: IEA electronic annotation

Associated genes (2):
- Hr (HR, lysine demethylase and nuclear receptor corepressor): implicated via orthology, IEA based on HR (Hsa), Hr (Mmu)
- Il4 (interleukin 4): marker via orthology, IEA based on IL4 (Hsa)
